GO term: cytoplasmic exosome (RNase complex)
Species: Candida albicans SC5314
Database: Gene Ontology annotations
Description: A ribonuclease complex that has 3-prime to 5-prime processive hydrolytic exoribonuclease activity producing 5-prime-phosphomonoesters. Participates in a multitude of cellular RNA processing and degradation events preventing nuclear export and/or translation of aberrant RNAs. Restricted to processing linear and circular single-stranded RNAs (ssRNA) only. RNAs with complex secondary structures may have to be unwound or pre-processed by co-factors prior to entering the complex, esp if the 3-prime end is structured.
Identifier: GO:0000177
Synonyms: cytoplasmic exosome (ribonuclease complex); cytoplasmic exosome multienzyme ribonuclease complex; prokaryotic exosome multienzyme ribonuclease complex
Parent terms: is a exosome (RNase complex); part of cytoplasm
Aspect: cellular component
Evidence codes: IBA biological aspect of ancestor

Genes annotated directly: part of, IBA (9):
- CAALFM_C112350WA (exosome catalytic subunit)
- RRP42 (exosome non-catalytic core subunit)
- CAALFM_C206660WA (exosome non-catalytic core subunit)
- CAALFM_C106540CA (exosome non-catalytic core subunit)
- CAALFM_CR02550CA (exosome non-catalytic core subunit)
- CAALFM_C403740WA (exosome non-catalytic core subunit)
- CAALFM_C101160CA (exosome non-catalytic core subunit)
- CAALFM_C402090CA (exosome non-catalytic core subunit)
- CAALFM_C209160WA (exosome non-catalytic core subunit)
